microRNA set: carbohydrate homeostasis
Species: Mus musculus
Database: miEAA, miRPathDB GO Biological process mature

microRNAs (6):
- mmu-miR-378b
- mmu-miR-142a-5p
- mmu-miR-463-3p
- mmu-miR-33-5p
- mmu-miR-151-3p
- mmu-miR-206-3p
